Set: pigt
Organism: Homo sapiens
Source: Harmonizome dataset GeneRIF Biological Term Annotations
Set type: biological term
Association: gene-biological term associations from literature-supported statements describing functions of genes
Measurement: association by literature curation
phosphatidylinositol glycan anchor biosynthesis, class T. This gene encodes a protein that is involved in glycosylphosphatidylinositol (GPI)-anchor biosynthesis. The GPI-anchor is a glycolipid found on many blood cells and serves to anchor proteins to the cell surface. This protein is an essential component of the multisubunit enzyme, GPI transamidase. GPI transamidase mediates GPI anchoring in the endoplasmic reticulum, by catalyzing the transfer of fully assembled GPI units to proteins. Alternatively spliced transcript variants encoding multiple isoforms have been observed for this gene. [provided by RefSeq, May 2012] (NCBI Entrez Gene Database, 51604)

Genes (2):
PIGK, PIGT
